# ZNF804A human tf ARCHS4 coexpression

Organism: Homo sapiens
Source: Enrichr library ARCHS4 TFs Coexp
Set type: genes whose expression correlates most with the named gene across public RNA-seq samples
Resource: http://amp.pharm.mssm.edu/archs4

Genes (299):
XKR4, FER, MAP1B, FAM168A, MYT1L, UNC5D, PCDH19, CELF2, SATB2, CALN1, HPCAL4, ANK3, PROKR1, APC, KATNAL1, RP11-543B16.1, MAPK8, PPP1R17, NPAP1P3, KIF3C, SVBP, RTN4, SNAP91, IL1RAPL1, BARHL2,
PAK5, GPR179, POU3F2, STK36, TET2, CSRNP3, ZNF385D, AKAP6, CTNNA2, RPH3A, SLC17A6, DTX3, ST6GAL2, DPYSL5, ROBO2, RP11-57C19.6, FAXC, TGFB3, CMIP, ANKRD50, MMP21, DNER, RSF1, NLGN1, PLXNA4,
GPR61, AC018755.16, RP11-288K12.1, TMEM178B, GLUD1P2, MEAK7, CSNK1A1P1, RP11-173A8.2, GFRA2, COX18, TUBA1A, DENND5B, SP4, ZSCAN20, KIDINS220, CABP7, RBFOX2, NREP, AC079150.2, ZNF782, TUB, MMP24OS, CHCHD4, NACAD, LCOR,
ENC1, DHX9P1, AFF4, STMN1, SAMD14, LYARP1, TTC14, CHL1, BMS1P1, ANKS1B, PRDM2, SNHG33, MAP2, NTRK3, CHD9, C3orf70, COL5A3, RNF185, LRRC7, CNR1, CLNS1AP1, LRRTM2, LHX2, GRK3, TIAM2,
DSCAML1, TMEM35A, CEP170, RP11-49K24.5, RNF20, IL1RAPL2, FUT9, ELAVL4, SCN3A, GPAT4, HSP90AB2P, EPC1, FNBP1L, QRSL1P3, CAMKV, SLC9C2, MYO16, ZSCAN31, INA, RUFY3, TMEM175, BASP1, DPYSL2, RBM5, CLVS2,
MAT2A, KIF3A, KCTD4, TTC34, KCNH7, TARBP1, POU3F3, MPZL1, RP11-147I11.1, CCP110, GNRHR, PCDH10, RBL1, PXYLP1, DIPK1B, LRRC14, GRIA2, ARMH4, CARD9, GNA15, ANK2, FAT4, ZSCAN30, DCLK3, SRGAP1,
CPLANE1, RP4-631H13.5, TRIM2, CLASP1, SH3RF3, TAFAZZIN, SHF, NCAM1, DLGAP1, SBF1P1, RP11-1415C14.4, ZNF337, CDH4, CHST13, TTC3, SMG9, RPS26P52, GRIN2B, ZNF672, ENPP6, CRMP1, ANKRD36, PGAP1, NKAIN2, CTNND2,
SEZ6, BRAF, CELF3, NCMAP, PRKACB, MTCO1P28, SOX11, SAMM50, SRGAP3, KCNH5, TRPC5, ZIC4, RPS4XP5, RP11-1277A3.2, ANTXR2, SPATA12, DLG2, SEPTIN3, SGIP1, RP11-777B9.1, BACE1, MAGEE1, PCLO, SORCS1, GTF2F2P1,
SOX5, RNASE3, TENM4, DRAXIN, CACNA2D1, LOC440461, UCHL1, CCDC88A, SCUBE1, OSBPL9P4, GRM7, KIAA1549, AC024060.1, STOX2, KALRN, PHOX2B, CLVS1, AFF2, REEP1, ZSWIM6, LMO2, ZDHHC17, TMEM105, RP11-93M12.1, EOMES,
CDH9, NEU3, CEP295NL, DCLK1, MTCO2P11, SLC6A15, VHL, ABHD14A, INO80C, LRP8, LRP12, SHISA7, SLC26A10P, CBFA2T3, RP11-1023L17.1, PDIK1L, KIF18A, PGAP4, EPHA5, POLK, CDK5R1, ZNF69, MRAP2, CDC42EP3, NSG2,
PTPRO, RPL36AP6, SLIT1, PTBP2, ZSWIM5, MN1, PRSS57, MB21D2, NLN, ZC2HC1A, STMN2, MLLT11, RP5-1097F14.1, SESTD1, PLPPR4, LRRC49, ZNF605, NDST3, PPM1E, NFIA, ADD2, SRRM3, BNIP3P26, NELL2, CALM1,
ZNF135, RP3-403A15.5, BRF2, ZNF300P1, BHLHE22, B3GALT2, PPFIA2, PKNOX2, PTPRD, EPHA3, ADM5, ZNF521, CDK19, RP11-160A9.3, CELF6, PPP2R2B, DCC, PLXNA2, TMOD2, LUC7L3, ELAVL2, C11orf87, GUCY1B1, PNISR
